# LINC01435

Organism: Homo sapiens
Source: Enrichr library lncHUB lncRNA Co-Expression
Set type: genes whose expression correlates most with the named gene across public RNA-seq samples
Resource: https://amp.pharm.mssm.edu/lnchub/

Genes (100):
- ACSM3 (acyl-CoA synthetase medium chain family member 3)
- ACTA2 (actin alpha 2, smooth muscle)
- ADAM19 (ADAM metallopeptidase domain 19)
- ADRA1B (adrenoceptor alpha 1B)
- ALKBH8 (alkB homolog 8, tRNA methyltransferase)
- ARHGAP22 (Rho GTPase activating protein 22)
- ARHGAP24 (Rho GTPase activating protein 24)
- ARSB (arylsulfatase B)
- ASB2 (ankyrin repeat and SOCS box containing 2)
- BEND2 (BEN domain containing 2)
- C8orf88 (chromosome 8 open reading frame 88)
- CDKL1 (cyclin dependent kinase like 1)
- CFL2 (cofilin 2)
- CIROZ (ciliated left-right organizer protein containing ZP-N domains)
- CLIC4 (CLIC family member 4)
- COL13A1 (collagen type XIII alpha 1 chain)
- COL6A1 (collagen type VI alpha 1 chain)
- COL6A2 (collagen type VI alpha 2 chain)
- CYFIP2 (cytoplasmic FMR1 interacting protein 2)
- CYLC2 (cylicin 2)
- DAOA (D-amino acid oxidase activator)
- DCBLD2 (discoidin, CUB and LCCL domain containing 2)
- DUSP19 (dual specificity phosphatase 19)
- EOGT (EGF domain specific O-linked N-acetylglucosamine transferase)
- FAM180A (family with sequence similarity 180 member A)
- FAM186A (family with sequence similarity 186 member A)
- FLNA (filamin A)
- GBE1 (1,4-alpha-glucan branching enzyme 1)
- GIPC3 (GIPC PDZ domain containing family member 3)
- GLIPR1 (GLI pathogenesis related 1)
- GOLGA6C (golgin A6 family member C)
- GOLGA8F (golgin A8 family member F)
- GOLGA8G (golgin A8 family member G)
- GPR21 (G protein-coupled receptor 21)
- GSTA5 (glutathione S-transferase alpha 5)
- IL31RA (interleukin 31 receptor A)
- ITGA8 (integrin subunit alpha 8)
- ITGB1 (integrin subunit beta 1)
- JPH2 (junctophilin 2)
- KANK2 (KN motif and ankyrin repeat domains 2)
- KATNAL1 (katanin catalytic subunit A1 like 1)
- LRFN5 (leucine rich repeat and fibronectin type III domain containing 5)
- LRTM3 (leucine rich repeat transmembrane protein 3)
- LTBP1 (latent transforming growth factor beta binding protein 1)
- MBNL1 (muscleblind like splicing regulator 1)
- MDFIC (MyoD family inhibitor domain containing)
- MICAL1 (microtubule associated monooxygenase, calponin and LIM domain containing 1)
- MOSMO (modulator of smoothened)
- MYLK (myosin light chain kinase)
- MYOCD (myocardin)
- NRP1 (neuropilin 1)
- NTSR1 (neurotensin receptor 1)
- OR2B3 (olfactory receptor family 2 subfamily B member 3)
- OR2G6 (olfactory receptor family 2 subfamily G member 6)
- OR2M4 (olfactory receptor family 2 subfamily M member 4)
- OR2T10 (olfactory receptor family 2 subfamily T member 10)
- OR2T2 (olfactory receptor family 2 subfamily T member 2)
- OR2T29 (olfactory receptor family 2 subfamily T member 29)
- OR2T35 (olfactory receptor family 2 subfamily T member 35 (gene/pseudogene))
- OR2T5 (olfactory receptor family 2 subfamily T member 5)
- OR2T6 (olfactory receptor family 2 subfamily T member 6)
- OR4K2 (olfactory receptor family 4 subfamily K member 2)
- OR5W2 (olfactory receptor family 5 subfamily W member 2)
- OR9Q1 (olfactory receptor family 9 subfamily Q member 1)
- PALS2 (protein associated with LIN7 2, MAGUK p55 family member)
- PDE4D (phosphodiesterase 4D)
- PIP4P2 (phosphatidylinositol-4,5-bisphosphate 4-phosphatase 2)
- PLAUR (plasminogen activator, urokinase receptor)
- PROP1 (PROP paired-like homeobox 1)
- RAB23 (RAB23, member RAS oncogene family)
- RASL12 (RAS like family 12)
- RASSF8 (Ras association domain family member 8)
- RBM20 (RNA binding motif protein 20)
- RGS17 (regulator of G protein signaling 17)
- SCLT1 (sodium channel and clathrin linker 1)
- SEMA7A (semaphorin 7A (JohnMiltonHagen blood group))
- SH2B3 (SH2B adaptor protein 3)
- SIGLEC15 (sialic acid binding Ig like lectin 15)
- SLC20A1 (solute carrier family 20 member 1)
- SLC22A24 (solute carrier family 22 member 24)
- SLC35G3 (solute carrier family 35 member G3)
- SLC35G4 (solute carrier family 35 member G4)
- SLC46A3 (solute carrier family 46 member 3)
- SLC51B (SLC51 subunit beta)
- SPANXN1 (SPANX family member N1)
- SPATA1 (spermatogenesis associated 1)
- STX2 (syntaxin 2)
- TAAR5 (trace amine associated receptor 5)
- TBC1D19 (TBC1 domain family member 19)
- TICAM2 (TIR domain containing adaptor molecule 2)
- TLL1 (tolloid like 1)
- TMEM158 (transmembrane protein 158)
- TMEM225 (transmembrane protein 225)
- TMEM244 (transmembrane protein 244)
- TRHDE (thyrotropin releasing hormone degrading enzyme)
- UHRF2 (ubiquitin like with PHD and ring finger domains 2)
- UPP2 (uridine phosphorylase 2)
- VAT1L (vesicle amine transport 1 like)
- ZNF365 (zinc finger protein 365)
- ZNF804A (zinc finger protein 804A)
